Regulon: RVE8 binding targets (part 2 of 2)
Species: Arabidopsis thaliana
Database: Plant Cistrome DAP-seq (O'Malley et al. 2016)
Family: MYBrelated
Product: Homeodomain-like superfamily protein
GEO sample: GSM1925510
Assay: DAP-seq on native, methylated leaf genomic DNA
Peaks: 10676
Target rule: peak summit from 1,000 bp upstream to 200 bp downstream of the gene start

Genes with a peak near their start, continued:
AT4G18422, AT4G18450, AT4G18501, AT4G18520, AT4G18660, AT4G18850, AT4G19200, AT4G19430, AT4G19480, AT4G19500, AT4G19550, AT4G19580, AT4G19620, AT4G19740, AT4G19770, AT4G19800, AT4G19980, AT4G20200, AT4G20362, AT4G20830, AT4G20880, AT4G21216, AT4G21250, AT4G21366, AT4G21620,
AT4G21640, AT4G21660, AT4G22060, AT4G22170, AT4G22190, AT4G22214, AT4G22217, AT4G22230, AT4G22235, AT4G22520, AT4G22592, AT4G22770, AT4G22820, AT4G22870, AT4G22990, AT4G23040, AT4G23110, AT4G23520, AT4G23610, AT4G23635, AT4G23720, AT4G23730, AT4G24015, AT4G24110, AT4G24320,
AT4G24410, AT4G24420, AT4G24644, AT4G24780, AT4G24973, AT4G25150, AT4G25170, AT4G25225, AT4G25280, AT4G25610, AT4G25830, AT4G25980, AT4G26020, AT4G26030, AT4G26225, AT4G26230, AT4G26280, AT4G26385, AT4G26390, AT4G26485, AT4G26660, AT4G26670, AT4G26810, AT4G26820, AT4G26910,
AT4G26940, AT4G27130, AT4G27560, AT4G27610, AT4G27620, AT4G27652, AT4G27657, AT4G28140, AT4G28180, AT4G28181, AT4G28397, AT4G28420, AT4G28650, AT4G28703, AT4G28770, AT4G28775, AT4G28815, AT4G28920, AT4G28930, AT4G29110, AT4G29200, AT4G29240, AT4G29250, AT4G29370, AT4G29440,
AT4G29610, AT4G29630, AT4G29700, AT4G29905, AT4G29950, AT4G29990, AT4G30030, AT4G30050, AT4G30090, AT4G30370, AT4G30390, AT4G30650, AT4G30660, AT4G30670, AT4G30680, AT4G30690, AT4G30800, AT4G31040, AT4G31050, AT4G31130, AT4G31270, AT4G31280, AT4G31290, AT4G31330, AT4G31620,
AT4G31680, AT4G31760, AT4G32000, AT4G32060, AT4G32080, AT4G32190, AT4G32285, AT4G32340, AT4G32342, AT4G32350, AT4G32475, AT4G32800, AT4G32920, AT4G32990, AT4G33280, AT4G33467, AT4G33480, AT4G33500, AT4G33730, AT4G33810, AT4G33820, AT4G33920, AT4G33930, AT4G33940, AT4G33980,
AT4G34140, AT4G34170, AT4G34330, AT4G34500, AT4G34910, AT4G34920, AT4G34950, AT4G35510, AT4G35820, AT4G35837, AT4G35840, AT4G36180, AT4G36268, AT4G36430, AT4G36460, AT4G36470, AT4G36530, AT4G36770, AT4G37170, AT4G37175, AT4G37180, AT4G37190, AT4G37220, AT4G37710, AT4G38520,
AT4G38690, AT4G38820, AT4G39190, AT4G39420, AT4G39700, AT4G39760, AT4G39780, AT4G39820, AT4G39830, AT4G40042, AT4G40065, AT4G40070, AT5G01140, AT5G01215, AT5G01225, AT5G01250, AT5G01280, AT5G01290, AT5G01365, AT5G01880, AT5G02000, AT5G02210, AT5G02240, AT5G02420, AT5G02460,
AT5G02530, AT5G02580, AT5G02610, AT5G02650, AT5G02811, AT5G02860, AT5G02940, AT5G02950, AT5G03030, AT5G03204, AT5G03250, AT5G03330, AT5G03480, AT5G03490, AT5G03640, AT5G03660, AT5G03837, AT5G03890, AT5G03930, AT5G03970, AT5G04160, AT5G04170, AT5G04347, AT5G04550, AT5G05140,
AT5G05180, AT5G05220, AT5G06020, AT5G06030, AT5G06270, AT5G06370, AT5G06380, AT5G06560, AT5G06660, AT5G07040, AT5G07135, AT5G07140, AT5G07620, AT5G07625, AT5G07630, AT5G07670, AT5G07842, AT5G07850, AT5G07940, AT5G08240, AT5G08360, AT5G08390, AT5G08450, AT5G08460, AT5G08505,
AT5G08510, AT5G08520, AT5G08630, AT5G08690, AT5G09270, AT5G09445, AT5G09620, AT5G09630, AT5G09850, AT5G10020, AT5G10060, AT5G10070, AT5G10080, AT5G10340, AT5G10625, AT5G10630, AT5G10690, AT5G10695, AT5G10750, AT5G10780, AT5G10800, AT5G10950, AT5G11230, AT5G11325, AT5G11610,
AT5G11840, AT5G11930, AT5G12010, AT5G12060, AT5G12260, AT5G12270, AT5G12280, AT5G12300, AT5G12900, AT5G12960, AT5G13560, AT5G13590, AT5G13600, AT5G13830, AT5G13920, AT5G13950, AT5G14140, AT5G14360, AT5G14370, AT5G14480, AT5G14602, AT5G14700, AT5G14730, AT5G14880, AT5G14970,
AT5G15010, AT5G15030, AT5G15110, AT5G15190, AT5G15400, AT5G15750, AT5G15780, AT5G15980, AT5G16430, AT5G16453, AT5G16567, AT5G16610, AT5G16680, AT5G17000, AT5G17190, AT5G17340, AT5G17460, AT5G17500, AT5G17720, AT5G17730, AT5G17830, AT5G17840, AT5G17850, AT5G18037, AT5G18040,
AT5G18430, AT5G18525, AT5G18540, AT5G18640, AT5G18720, AT5G18750, AT5G18780, AT5G18840, AT5G18900, AT5G18990, AT5G19100, AT5G19315, AT5G19710, AT5G19720, AT5G20060, AT5G20120, AT5G20170, AT5G20180, AT5G22140, AT5G22150, AT5G22160, AT5G22270, AT5G22390, AT5G22520, AT5G22555,
AT5G22560, AT5G22670, AT5G22780, AT5G22890, AT5G22960, AT5G22990, AT5G23035, AT5G23240, AT5G23360, AT5G23550, AT5G23575, AT5G23640, AT5G23840, AT5G23850, AT5G23950, AT5G24070, AT5G24155, AT5G24200, AT5G24210, AT5G24260, AT5G24370, AT5G24390, AT5G24620, AT5G24680, AT5G24880,
AT5G25000, AT5G25210, AT5G25270, AT5G25280, AT5G25310, AT5G25320, AT5G25360, AT5G25400, AT5G25420, AT5G25440, AT5G25490, AT5G26130, AT5G26150, AT5G26220, AT5G26250, AT5G26262, AT5G26270, AT5G26290, AT5G26330, AT5G26360, AT5G26610, AT5G26617, AT5G26670, AT5G26731, AT5G27280,
AT5G27330, AT5G27340, AT5G27530, AT5G27690, AT5G27810, AT5G27820, AT5G27930, AT5G27970, AT5G28052, AT5G28288, AT5G28400, AT5G28910, AT5G30495, AT5G30520, AT5G33421, AT5G34780, AT5G35170, AT5G35480, AT5G35560, AT5G35690, AT5G35695, AT5G35910, AT5G36100, AT5G36240, AT5G36260,
AT5G37030, AT5G37150, AT5G37360, AT5G37420, AT5G37470, AT5G37475, AT5G37530, AT5G37560, AT5G37795, AT5G38100, AT5G38212, AT5G38260, AT5G38270, AT5G38290, AT5G38310, AT5G38340, AT5G38350, AT5G38440, AT5G38510, AT5G38520, AT5G38550, AT5G38690, AT5G38750, AT5G38810, AT5G38960,
AT5G39000, AT5G39010, AT5G39120, AT5G39240, AT5G39250, AT5G39580, AT5G39581, AT5G39840, AT5G39895, AT5G39910, AT5G39980, AT5G39990, AT5G40140, AT5G40150, AT5G40155, AT5G40180, AT5G40270, AT5G40275, AT5G40290, AT5G40316, AT5G40340, AT5G40810, AT5G41050, AT5G41060, AT5G41100,
AT5G41110, AT5G41250, AT5G41290, AT5G41320, AT5G41430, AT5G41450, AT5G41460, AT5G41540, AT5G41630, AT5G41660, AT5G41690, AT5G41720, AT5G41800, AT5G41850, AT5G41920, AT5G41940, AT5G41992, AT5G42000, AT5G42050, AT5G42146, AT5G42203, AT5G42223, AT5G42232, AT5G42310, AT5G42370,
AT5G42420, AT5G42470, AT5G42510, AT5G42530, AT5G42660, AT5G43150, AT5G43260, AT5G43390, AT5G43401, AT5G43403, AT5G43530, AT5G43550, AT5G43680, AT5G43830, AT5G43920, AT5G44065, AT5G44150, AT5G44220, AT5G44260, AT5G44283, AT5G44286, AT5G44345, AT5G44450, AT5G44572, AT5G44582,
AT5G44585, AT5G44705, AT5G44710, AT5G44730, AT5G44830, AT5G44910, AT5G44973, AT5G45120, AT5G45275, AT5G45440, AT5G45450, AT5G45690, AT5G45700, AT5G46010, AT5G46040, AT5G46060, AT5G46130, AT5G46260, AT5G46310, AT5G46520, AT5G46600, AT5G46650, AT5G46720, AT5G46840, AT5G46950,
AT5G47090, AT5G47290, AT5G47300, AT5G47310, AT5G47330, AT5G47390, AT5G47430, AT5G47435, AT5G47930, AT5G48140, AT5G48270, AT5G48420, AT5G48480, AT5G48590, AT5G48595, AT5G48655, AT5G48710, AT5G48750, AT5G48900, AT5G49015, AT5G49120, AT5G49130, AT5G49140, AT5G49152, AT5G49334,
AT5G49380, AT5G49420, AT5G49430, AT5G49525, AT5G49600, AT5G49640, AT5G50060, AT5G50360, AT5G50361, AT5G50450, AT5G50500, AT5G50930, AT5G50940, AT5G51090, AT5G51380, AT5G51390, AT5G51410, AT5G51470, AT5G51500, AT5G51570, AT5G51590, AT5G51680, AT5G51770, AT5G51790, AT5G52020,
AT5G52330, AT5G52380, AT5G52690, AT5G52790, AT5G52800, AT5G52840, AT5G52882, AT5G52940, AT5G53010, AT5G53045, AT5G53140, AT5G53240, AT5G53480, AT5G53592, AT5G53610, AT5G53905, AT5G53910, AT5G53940, AT5G53960, AT5G54067, AT5G54130, AT5G54365, AT5G54400, AT5G54460, AT5G54540,
AT5G54870, AT5G54970, AT5G54990, AT5G55055, AT5G55056, AT5G55060, AT5G55400, AT5G55410, AT5G55460, AT5G55505, AT5G55507, AT5G55508, AT5G55560, AT5G55650, AT5G55660, AT5G55750, AT5G55856, AT5G55970, AT5G56060, AT5G56190, AT5G56200, AT5G56240, AT5G56350, AT5G56368, AT5G56390,
AT5G56430, AT5G56480, AT5G56670, AT5G56890, AT5G57040, AT5G57150, AT5G57340, AT5G57345, AT5G57410, AT5G57500, AT5G57640, AT5G57650, AT5G57655, AT5G57790, AT5G58420, AT5G58495, AT5G58530, AT5G58800, AT5G58830, AT5G58840, AT5G59000, AT5G59100, AT5G59350, AT5G59450, AT5G59490,
AT5G59500, AT5G59700, AT5G59760, AT5G59950, AT5G60390, AT5G60548, AT5G60760, AT5G61040, AT5G61260, AT5G61290, AT5G61450, AT5G61470, AT5G61590, AT5G61620, AT5G61710, AT5G61820, AT5G61830, AT5G61890, AT5G61910, AT5G61920, AT5G61990, AT5G62030, AT5G62110, AT5G62240, AT5G62280,
AT5G62330, AT5G62340, AT5G62360, AT5G62440, AT5G62460, AT5G62576, AT5G62720, AT5G62830, AT5G62865, AT5G62910, AT5G63070, AT5G63190, AT5G63230, AT5G63240, AT5G63250, AT5G63260, AT5G63340, AT5G63490, AT5G63500, AT5G63940, AT5G63990, AT5G64090, AT5G64250, AT5G64395, AT5G64400,
AT5G64590, AT5G64850, AT5G65040, AT5G65166, AT5G65207, AT5G65300, AT5G65305, AT5G65445, AT5G65480, AT5G65500, AT5G65550, AT5G65600, AT5G65610, AT5G65660, AT5G66053, AT5G66070, AT5G66370, AT5G66530, AT5G66535, AT5G66558, AT5G66562, AT5G66564, AT5G66567, AT5G66568, AT5G66580,
AT5G66675, AT5G66710, AT5G66840, AT5G66950, AT5G67130, AT5G67340, AT5G67411, AT5G67488, AT5MAT, AtATG18a, ATB' ALPHA, ATC, ATERDJ2A, ATG2, ATG8B, ATG8D, ATHAL3B, ATI2, ATL15, ATL2, ATL6, ATM1, ATOBGM, ATOZI1, ATPD,
ATPI4K ALPHA, ATPK7, ATPMEPCRC, AtPOT1a, AtRZ-1c, ATSAC1, ATTRX4, ATX1, AUF2, AVA-P4, AVP1, AXR1, BAG6, BAS1, BBX13, BBX14, BBX15, BBX17, BBX26, BBX28, BBX29, BBX8, BCAT3, BCE2, BET9,
BETA-TIP, BG3, BG5, BGAL10, BGAL15, BGAL4, BGL2, BGLU10, BGLU18, BGLU27, BGLU28, BGLU34, BGLU8, BHLH100, bHLH121, bHLH34, BI1, BIP1, BIR1, BLH2, BLH3, BLH4, BLH5, BLH7, BNQ2,
BOA, BON3, BOP2, BOR1, BPC2, BPM6, BPS1, BR6OX1, BRC1, BRD4, BRL3, BSK10, BSK2, BSK8, BST1, BT4, BUB3.2, BZIP28, bZIP4, BZIP49, c-NAD-MDH1, c-NAD-MDH2, C/VIF1, C/VIF2, CAB1,
CAB2, CAF1, CAF2, CAM4, CAM7, Cand1, Cand3, CAO, CARB, CASP1, CAT1, CAT8, CAX5, CBF1, CBF2, CBF4, CBL1, CBL2, CBL9, CBP20, CBSX3, CBSX6, CCB4, CcdA, CCL,
CCR1, CCR2, CDC20.3, CDC27a, CDC6, CDKD1;3, CDKE;1, CDR1, CDS1, CDS5, CEL3, CEV1, CF9, CHL, CHUP1, CHX15, CHX17, CHX18, CIA2, CID5, CID6, CID9, CIPK1, CIPK16, CIPK17,
CIPK20, CIPK21, CIPK25, CIPK4, CIPK7, CJD1, CKB1, ckl5, ckl7, ckl8, CKX2, CLC-C, CLC-F, CLE12, CLE14, CLE16, CLE2, CLE6, CLPB2, CLV3, CM3, CML43, CMPG2, CNX2, COBL10,
COL9, COPT2, COPT3, COR15B, COR27, COR413-PM1, COR47, CP1, CP12-1, CP29, CPK13, CPK19, CPK22, CPK30, CPK31, CPK4, CPL1, CPL5, CPN60B, CPNIFS, CPSRP54, cPT5, CRC, CRCK2, CRF10,
CRF12, CRF2, CRF3, CRK13, CRK18, CRK19, CRK26, CRK32, CRK37, CRN, CRR7, CRT1, CRY1, CSLA02, CSLG3, CSTF64, CSTF77, CUC1, CWLP, CXXS1, CYC1BAT, CYCA3;1, CYCB1;4, CYCB2;3, CYCD2;1,
CYCD4;1, CYCD4;2, CYCD6;1, CYCH;1, CYCJ18, CYCT1;2, CYCT1;3, CYP702A2, CYP705A18, CYP705A22, CYP705A25, CYP705A32, CYP706A6, CYP706A7, CYP707A1, CYP707A2, CYP709B1, CYP710A4, CYP714A2, CYP716A1, CYP718, CYP71A19, CYP71B11, CYP71B14, CYP71B22,
CYP71B25, CYP71B26, CYP71B38, CYP71B5, CYP722A1, CYP72A10, CYP72A14, CYP76C2, CYP76C6, CYP77A9, CYP79B2, CYP79C1, CYP81D5, CYP81F3, CYP83B1, CYP86C4, CYP89A2, CYP89A6, CYP89A9, CYP90D1, CYP94D2, CYP96A10, CYP97A3, CYSB, CYTC-2,
D27, D6PK, DA1, DAD2, DAG2, DAL1, DCP2, DD18, DD46, DEAR2, DECOY, DEG1, DEG4, DEL2, DELTA-VPE, DFC, DFL2, DG1, DGK2, DGK3, DHS, DHS2, DI21, DIC3, DIN10,
DIP2, DIR5, DIS2, DiT2.2, DL1E, DML3, DND1, DOF4.3, DOF4.5, DOF4.7, DOG1, DPE2, DREB19, DREB2A, DREB2B, DREB2C, DRP3B, DRP4C, DSS1(I), DTX35, DWA1, DXPS1, DYL1, E1 ALPHA, E13L3,
EB1a, ECA4, ECIP1, ECT4, ECT5, ECT6, EDA30, EDA34, EDA5, EDA6, EDL2, EGY1, EHB1, EHD1, EHD2, EIF3B-2, eIF4E3, EIR1, ELF4, ELF5, ELP1, ELP6, EM1, emb1644, emb1796,
EMB1968, EMB2016, emb2386, emb2394, emb2410, EMB2743, emb2746, EMB2773, EMB2777, EMB2786, EMB3006, EMB3111, EMP1, ENODL18, ENODL5, ENODL6, ENODL9, EOL1, EPF2, EPR1, ERA1, ERD15, ERD3, ERD7, ERF1,
ERF13, ERF38, ERF5, ERF7, ERMO2, ERS2, ESE3, ESL1, ETR1, ETR2, EXL2, EXL4, EXL5, EXLB1, EXO70A2, EXO70E1, EXO70E2, EXO70F1, EXO70G1, EXPB1, F3H, FAB1B, FAB1D, FAD5, FAR1,
FBA6, FBH4, FBS1, FC1, FEI2, FER4, FHL, FIB, FIB4, FIP1, FK, FKF1, FLA10, FLA17, FLA20, FLA7, FLS1, FLS2, FLS4, FMA, FMO, FNR2, FPF1, FQR1, FRA8,
FRK1, FRO3, FRO5, FRO8, FT1, FTRA1, FTRA2, FTSH6, FUC95A, FUR1, FUT3, FWA, FYD, FZR2, FZR3, G4, GA2, GA20OX5, GA2OX2, GA2OX6, GA3OX3, GAD2, GAD4, GAD5, GAE6,
GAMMA-VPE, GAMT2, GASA5, GASA6, GATA11, GATA20, GATA29, GATA5, GATA9, GATL7, GBF4, GC1, GCT, GDU3, GDU5, GER3, GEX2, GF14 PHI, GGPS1, GGT4, GH3.4, GH9B9, GI, GID1C, GIK,
GL3, GLB1, GLE1, GLIP1, GLL22, GLN1;4, GLP4, GLR2.2, GLR3.4, GLTP3, GLU1, GLX2-1, GLYI8, GN, GP ALPHA 1, GPAT6, GPP1, GPT, GPT2, GPX2, GPX6, GR-RBP2, GRF13, GRF5, GRIK1,
GRIK2, GRP14, GRP16, GRP2, GRP7, GSL05, GSO2, GSR 1, GSTF12, GSTF9, GSTU10, GSTU26, GT18, GTR1, GulLO2, GulLO4, GulLO7, GUS1, GUS3, HA1, HA11, HA2, HA5, HA7, HAB1,
HAF01, HAI2, HAM1, HAM3, HAT14, HAT22, HB18, HB2, HB23, HB32, HB53, HCAR, HCC1, HCF101, HCF243, HDA15, HDG11, HDG12, HDG8, HEMA1, HEMA2, HEMG2, HESO1, HHP4, HIPP21,
HISN5B, HMA2, HMGB2, HMGB3, HMT3, HOL2, Hop1, Hop3, HOS3-1, HPT1, HRS1, HSBP, HSC70-1, HSD5, HSFA2, HSFA6B, HSFA8, HSL1, HSP1, HSPRO2, HTA11, HTB9, HTR12, HVA22A, HVA22E,
HVA22G, HVT1, HXK3, IAA1, IAA16, IAA5, IAA6, IAMT1, ICME-LIKE2, IDD12, IDD16, IDD5, IDH1, IDL4, IGMT2, IGMT4, IGMT5, IGPD, IKU1, ILL6, IM, IMPL2, IMS2, INT2, INT3,
INV-E, INVH, IOS1, IP5PII, IPS1, IPT4, IPT5, IQD1, iqd15, iqd2, IQD28, IQD31, IREG3, ISU1, IVD, J8, JAG, JAL34, JAZ1, JAZ10, JMJD5, KAN3, KASI, KCO6, KCS17,
KCS6, KCS8, KEA5, KNAT3, KNAT5, KRP2, KUP9, LAC12, LAC14, LAC3, LAC6, LACS1, LAG13, LBD10, LBD16, LBD35, LBD40, LCBK1, LCR1, LCR12, LCR17, LCR19, LCR3, LCR30, LCR31,
LCR35, LCR36, LCR38, LCR4, LCR42, LCR44, LCR49, LCR5, LCR51, LCR52, LCR53, LCR56, LCR59, LCR6, LCR63, LCR69, LCR7, LCR72, LCR73, LCR75, LCR8, LCR84, LCR9, LCV2, LDL2,
LDOX, LEA14, LEA3, LECRKA4.2, LEJ1, LETM1, LGT8, LHB1B1, LHCA4, Lhca5, LHCB2.1, LHCB4.3, LHT1, LHT2, LIL3:2, LINC2, LKP2, LOG4, LOH2, LON3, LOX5, LPP2, LPR2, LpxB, LQY1,
LRP1, LRX3, LSH1, LSM1A, LSM3B, LSM8, LSP1, LUG, LUL1, LUL3, LYK3, MAF4, MAG2, MAM1, MAML-4, MAN5, MAP18, MAP1C, MAP65-4, MAP65-7, MAP65-9, MBD12, MBD13, MBF1B, MC6,
MDP40, MEA, MED10A, MED19A, MEE11, MEE13, MEE14, MEE16, MEE18, MEE22, MEE34, MEE51, MEE55, MEE56, MEE62, MEE66, MEE69, MEF18, MEKK1, MEKK3, MES17, MES18, MET1, MFP1, MFP2,
MGP1, MGT3, MGT5, MHX, MIA40, MIF2, MIF3, MIM, MINE1, MIOX1, MIOX2, MIOX4, MIPS2, MIR157a, MIR159b, MIR164b, MIR166g, MIR169i, MIR169j, MIR172b, MIR173, MIR319c, MIR396a, MIR397b, MIR398a,
MIR414, MIR416, MIR777, MIR780, MIR828, MIR853, MIR857, MIR865, MIRO1, MKK10, MKS1, ML1, ML4, MLP329, MLS, mMDH1, MMH-1, MMT, MOR1, MPC, MPK1, MPK14, MPK18, MPK5, MPK7,
MRB1, MRU1, MSBP1, MSL2, MSL3, MSL9, MSRB5, MSRB7, MSS1, MT1C, MT2A, MTM1, MTM2, MTO1, MTO2, MUB2, MUM2, MYB105, MYB110, MYB111, MYB114, MYB118, MYB119, MYB12, MYB2,
MYB22, MYB30, MYB3R2, MYB41, MYB43, MYB54, MYB59, MYB6, MYB64, MYB66, MYB68, MYB73, MYB74, MYB82, MYB84, MYB94, MYB95, MYB98, MYB99, MYBL2, MYC3, NAC046, NAC047, NAC053, NAC071,
NAC089, NAC099, NAC100, NAC3, NACA2, NADK1, NADP-ME2, NADP-ME3, NAGS2, NAI2, NAKR1, NAKR2, NAP12, NAPRT1, NAT12, NAT7, NBR1, NCED2, NCED4, NDT1, NEET, NERD, NET1C, NET2C, NET4A,
NF-YA10, NF-YA7, NF-YC3, NF-YC5, NF-YC7, NG1, NHL25, NHL3, NHO1, NIG, NIK3, NIMIN1, NIT4, NLA, NLP7, NOGC1, NP1, nPAP, NPGR2, NPQ1, NPQ6, NRAMP1, NRP1, NRPB7, NRPD2B,
NRT1.8, NRT1:2, NRT2:1, NSP1, NST-K1, NTH2, NTL8, NUB1, NUDT8, NUFIP, NUP1, NYC1, OASC, OEP16-1, OFP15, OFP17, OFP3, OFP7, OFP9, OPT9, ORC3, ORP4C, OST1, OTLD1, OTP51,
OTP84, OXP1, OXS3, OZF2, OZS1, P1R1, P5CS1, PAB2, PAB5, PAD4, PAH2, PANK2, PAO1, PAP10, PAP3, PAP6, PAP7, PAPP2C, PARC6, PARP2, PATL1, PATL2, PBG1, PBL1, PBP1,
PCL1, PCN, PCR1, PCS2, PDC2, PDE135, PDE338, PDF2, PDF2.1, PDIL5-2, PDIL5-3, PDK, PDK1, PDLP1, PDR2, PDX2, PECT1, PEI1, PEL1, PEN3, PER4, PERK12, PES1, PEX12, PFK3,
PFK6, PFK7, PGL2, PGL34, PGM, PGP10, PGR5-LIKE A, PGSIP5, PHE1, PHF1, PHL1, PHS1, PHS2, PHT1;2, PHT1;8, PHT2;1, PHT3;2, PHYA, PI4K GAMMA 7, PIA1, PIF7, PIFI, PIL2, PIN1AT, PIN4,
PIN6, PIP5K2, PIP5K9, PIRL8, PIRL9, PKp3, PKR2, PKT3, PLA2-ALPHA, PLA2-BETA, PLA2-DELTA, PLA2A, PLAT3, PLC1, PLC2, PLC4, PLDP1, PLL1, PLPB, PLT1, PLT2, PME31, PMEAMT, PMR6, PMT5,
PNC2, PNT1, POLD4, PORA, PORB, PP2-A12, PP2-A2, PP2-A3, PP2-A4, PP2-A5, PP2-B12, PP2-B2, PP2A-1, PP2AA3, PP7, PPa2, PPCK1, PPI2, PPR2, PRA1.E, PRA1.H, PREP1, PrfB3, PRH75, PROPEP3,
PRP39-2, PRP40A, PRR3, PRR5, PRR7, PRR9, PRS3, PS2, PSAD-1, PSK1, PSS1, PTAC17, PTB2, PTR5, PUB39, PUM11, PUM14, PUM17, PUM18, PUM23, PUM24, PUM25, PUP1, PUP11, PUP18,
PUX1, PUX4, PWD, PYD1, PYL12, PYL13, QRT1, QUA3, QUL2, QWRF8, RAB7A, RABA1e, RABA5a, RABC2b, RABG3d, RABG3E, RAC10, RAC2, RALFL10, RALFL2, RALFL28, RALFL29, RALFL32, RALFL4, RALFL8,
RAN1, RAP2.2, RAP2.9, RAPTOR1, RAS1, RAV2, RbcX1, RBE, RBL, RBL3, RBP1, RBP45B, RBP47B, RBP47C, RCAR3, RCE1, RCI2A, RCI2B, RCI3, RD19, RD21A, RD22, RECQ4A, REV, RGE1,
RGF8, RGL3, RGP1, RGXT3, RHA1A, RHA3A, RHB1A, RHD4, RHL2, RHL41, RIBA2, RIN2, RING1A, RING1B, RIP1, RKF1, RKP, RL1, RL2, RL6, RLP15, RLP4, RLP42, RLP5, RLP54,
RMA1, RMA3, ROC1, ROC5, ROPGEF1, ROPGEF3, ROPGEF5, ROPGEF6, ROPGEF7, ROT3, RPA1A, RPA70D, RPK1, RPL15, RPM1, RPN12b, RPN5B, rps15ab, RPS2, RR16, RR19, RR21, RR22, RRG, RS31a,
RS40, RSH3, RTFL11, RTFL2, RTFL21, RTV1, RUB1, RVE1, RVE2, SAB, SAC8, SAE2, SAG20, SAG24, SAMC1, SAP7, SAUL1, SAUR36, SBE2.1, SBE2.2, SBH1, SBPASE, SBT4.13, SBT5.4, SC3,
SCL14, SCL21, SCO1, SCPL11, SCPL13, scpl14, scpl18, SCPL19, scpl20, scpl21, scpl29, SCPL34, SCPL45, scpl48, SCPL51, SCRL10, SCRL12, SCRL18, SCRL20, SCRL6, SCRL7, SDG11, SDG21, SDG4, SDP1,
SDR2, SEC15B, SEC1A, SEC3A, SEC6, SEC61 BETA, SEH1H, SERK5, SESA1, SEX1, SEX4, SFP1, SGF29b, SGS3, SGT1B, SHA1, SHI, SHM6, SHM7, SHN3, SHP1, SHR, SIGC, SIRANBP, SK1,
SK9, SKIP2, SKS1, sks16, sks18, sks5, SLAH4, SLD1, SLK1, SLP2, SLT1, SMAP2, SMO1-1, SMO2-1, SMZ, SNAP33, SNC1, SNC4, SNI1, SNOR105, SnRK1.3, SNRK2.2, SNRK2.3, SOB5, SOBIR1,
SOG1, SOL1, SOS3, SP1L1, SP1L5, SPA1, SPDS2, SPK1, SPL10, SPL14, SPL3, SPL8, SPO11-2, SPPL4, SPS1F, SPX1, SQE3, SR1, SRF3, SRO2, SRT1, SS4, SSL2, SSL4, SSP,
ST4A, STP14, STP2, STP4, STT3B, SUC2, SULTR2;1, SULTR3;5, SUMM2, SUP, SUS1, SUS4, SUV2, SUVH2, SUVH4, SUVH5, SUVH7, SUVH9, SUVR2, SVR1, SVR7, SWEET14, SWEET8, SWEET9, SWN,
SYNC1, SYP121, SYP21, SYP31, SYP41, SYP42, SYP72, SYTD, TADA, TAFII15, TAG1, TAP38, TBL20, TBL41, TCP17, TCP2, TDR1, TEJ, TET3, TET4, TET5, TEX1, TFIIB, THA1, THI1,
THIC, THM1, THO1, TIC, TKPR2, TLP1, TLP4, TLP5, TLP7, TMK1, TMT1, TMT2, TMT3, TNO1, TOC1, TOE3, TOM20-3, TOM2A, TOP1ALPHA, TOPP4, TPPG, TPR13, TPR5, TPS03, TPS10,
TPS21, TPS3, TPS4, TPST, TPX1, TPX2, TRANS11, TRB1, TRM17, TRM4, TRX3, TRZ1, TS1, TSB1, TSD2, TT4, TTN1, TTN5, TUB1, TUB4, TUB9, Tudor1, TXND9, TZP, UBC12,
UBC14, UBC17, UBC25, UBC3, UBC31, UBC4, UBC8, UBP13, UBP15, UBP20, UBP22, UBP26, UBQ10, UBQ14, UBQ3, UGT71B8, UGT73B1, UGT73C1, UGT74B1, UGT75B2, UGT76D1, UGT78D3, UGT80B1, UGT84A2, UGT84A3,
UGT85A5, UGT88A1, ULP1D, UMAMIT10, UMAMIT2, UMAMIT40, UMAMIT43-psi, UNE11, UNE2, UNE4, UPF3, UPL7, UPP, UTR1, UTR6, UVR8, VAMP713, VATG3, VDAC1, VEL2, VGD1, VGDH1, VGT1, VHA-A1, VIN3,
VIP5, VLN2, VLN4, VPS15, VPS2.1, VPS20.1, VPS34, VPS54, VSR2, VTE5, WCRKC1, WDR55, WDR5b, WIN1, WIP3, WLIM1, WNK8, WNK9, WR3, WRI1, WRKY25, WRKY29, WRKY31, WRKY39, WRKY42,
WRKY49, WRKY54, WRKY61, WRKY68, WRKY7, WRKY71, WUS, XBAT35, XCP2, XDH2, XERO1, XIH, XIP1, XLG2, XRN3, XT2, XTH1, XTH28, XTH30, XTH4, XYL4, XYP1, Y14, YAK1, YUC1,
YUC10, YUC11, YUC2, YUC4, YUC6, YUC8, ZAP1, ZAT6, ZCF125, ZCF61, ZFP3, ZIFL2, ZIM, ZIP10, ZIP4, ZIP5
